# Bothnian type palmoplantar keratoderma

Organism: Xenopus tropicalis
Source: Alliance of Genome Resources disease annotations
Evidence codes: IEA electronic annotation

A nonepidermolytic palmoplantar keratoderma characterized by a diffuse nonepidermolytic form of palmoplantar keratoderma where the affected areas take on a white, spongy appearance upon exposure to water that has material basis in heterozygous mutation in the AQP5 gene on chromosome 12q13.12.

Associated genes (1):
- aqp5 (aquaporin 5): implicated via orthology, IEA based on AQP5 (Hsa)

Identifier: DOID:0111707
Synonyms: Diffuse Palmoplantar Keratoderma, Bothnian Type; PPKB
Parent terms: is a nonepidermolytic palmoplantar keratoderma; is a autosomal dominant disease; is a Diffuse Palmoplantar Keratoderma
